Phenotype: lymphangioblast
Species: Danio rerio
Database: ZFIN single-gene phenotypes, by affected structure or process
Description: Lymphatic progenitor cells.
Identifier: ZFA:0009393
Parent terms: is a multi fate stem cell
Child terms with annotated genes: vascular lymphangioblast (28)
Aspect: zebrafish anatomy

Genes whose perturbation gives this phenotype (1):
- dll4 (delta like canonical Notch ligand 4): (decreased amount) hu5333Tg; y1Tg + MO4-dll4 ZDB-PUB-131029-2

Further genes annotated to more specific terms (28):
iqsec1b, ptger3, gnai2a, mmp13b, foxf1, hoxc9a, camsap2b, svep1, grb2b, iqsec1a, junbb, stab2, mcamb, f2r, nrp2a, hdac9b, mir126a, dre-mir-182, nova2, stab1, etsrp, vegfc, prox1a, junba, sox18,
flt4, gipc1, arap3
